PDRG1 (Homo sapiens): relations recorded in curated interaction databases

PDRG1 interacts with ACY1 (BioGRID) [PMID 26344197]; ANKRD13A (BioGRID) [PMID 33961781]; ASB6 (BioGRID) [PMID 33961781]; ASB7 (IntAct/BioGRID) [PMID 28514442, 33961781]; BAP1 (BioGRID) [PMID 35446349]; BBS1 (BioGRID) [PMID 33961781]; BTF3 (BioGRID) [PMID 22939629]; CDC42 (HPRD) [PMID 14676191]; CEP76 (IntAct/BioGRID) [PMID 32296183]; CRCP (BioGRID) [PMID 24981860]; DCAF4L1 (BioGRID) [PMID 33961781]; DCAF4L2 (BioGRID) [PMID 33961781]; DCAF5 (BioGRID) [PMID 26186194, 33961781]; DDB2 (BioGRID) [PMID 26186194, 33961781]; DNAAF10 (BioGRID) [PMID 24981860, 28561026]; E2F4 (BioGRID) [PMID 35253629]; EFTUD2 (BioGRID) [PMID 28515276]; FAM120C (BioGRID) [PMID 29395067]; FBXW4 (IntAct/BioGRID) [PMID 26186194, 28514442, 33961781]; GNB2 (BioGRID) [PMID 33961781, 37689310]; GPN3 (BioGRID) [PMID 33961781]; HNRNPD (IntAct/BioGRID) [PMID 26496610]; HSP90AA1 (IntAct/BioGRID) [PMID 21360678]; KBTBD4 (BioGRID) [PMID 33417871]; KRTAP13-3 (BioGRID) [PMID 33961781].
PDRG1 interacts with KSR2 (IntAct/BioGRID) [PMID 32707033]; MAP3K3 (IntAct/DIP/BioGRID) [PMID 14743216]; MED21 (BioGRID) [PMID 24981860]; MED4 (BioGRID) [PMID 24981860]; MYZAP (BioGRID) [PMID 24981860, 33961781]; NPHP1 (IntAct/BioGRID) [PMID 26638075]; NSUN5P2 (BioGRID) [PMID 33961781]; NUDCD2 (BioGRID) [PMID 22939629]; OFD1 (IntAct/BioGRID) [PMID 26638075]; PARD6A (IntAct/BioGRID) [PMID 14676191]; PARD6B (HPRD) [PMID 14676191]; PFDN1 (BioGRID) [PMID 33961781]; PFDN2 (IntAct/BioGRID) [PMID 22939629, 24981860, 25036637, 28514442, 33961781]; PFDN4 (IntAct/BioGRID) [PMID 22939629, 28514442, 33961781]; PFDN5 (IntAct) [PMID 25036637]; PFDN6 (BioGRID) [PMID 24981860, 35271311]; PIH1D1 (IntAct/BioGRID/HPRD) [PMID 14676191, 24981860, 26186194, 28514442, 31738558, 33961781]; PIPSL (BioGRID) [PMID 33961781]; POLR1A (IntAct/BioGRID) [PMID 24981860, 26496610]; POLR1B (BioGRID) [PMID 24981860]; POLR1C (BioGRID) [PMID 24981860]; POLR1D (BioGRID) [PMID 24981860, 35271311]; POLR1E (BioGRID) [PMID 24981860]; POLR1G (BioGRID) [PMID 24981860]; POLR1H (BioGRID) [PMID 24981860].
PDRG1 interacts with POLR2A (BioGRID) [PMID 24981860]; POLR2B (BioGRID) [PMID 24981860, 35271311]; POLR2C (BioGRID) [PMID 24981860]; POLR2D (BioGRID) [PMID 24981860]; POLR2E (IntAct/BioGRID) [PMID 24981860, 35271311]; POLR2F (BioGRID) [PMID 24981860]; POLR2G (BioGRID) [PMID 24981860]; POLR2H (BioGRID) [PMID 24981860, 35271311]; POLR2I (BioGRID) [PMID 24981860]; POLR2J (BioGRID) [PMID 24981860]; POLR2K (BioGRID) [PMID 24981860, 35271311]; POLR2L (BioGRID) [PMID 24981860, 33961781]; POLR2M (BioGRID) [PMID 24981860, 33961781]; POLR3A (BioGRID) [PMID 24981860]; POLR3B (BioGRID) [PMID 24981860]; POLR3D (BioGRID) [PMID 24981860, 33961781]; POLR3E (IntAct/BioGRID) [PMID 24981860, 26496610]; POLR3H (BioGRID) [PMID 24981860]; POLR3K (BioGRID) [PMID 24981860, 33961781]; PPP1CA (IntAct/BioGRID) [PMID 26186194, 27173435, 28330616, 28514442, 31738558, 33961781]; PPP1CB (IntAct/BioGRID) [PMID 26496610]; PPP1CC (IntAct/BioGRID) [PMID 24366813, 26186194, 26496610, 28330616, 28514442, 30344098 and 1 more]; PPP1R3A (BioGRID) [PMID 24366813]; PPP1R7 (IntAct/BioGRID) [PMID 27173435]; PRKAG3 (BioGRID) [PMID 33961781].
PDRG1 interacts with PRKCI (HPRD) [PMID 14676191]; PRKCSH (BioGRID) [PMID 33961781]; PRKCZ (HPRD) [PMID 14676191]; PRPF8 (BioGRID) [PMID 28515276]; PTGES3 (BioGRID) [PMID 33961781, 35271311]; RANBP6 (BioGRID) [PMID 35271311]; RNF40 (BioGRID) [PMID 35271311]; RPAP2 (BioGRID) [PMID 17643375, 24981860, 35271311]; RPAP3 (IntAct/BioGRID/HPRD) [PMID 14676191, 17643375, 19450687, 24981860, 25036637, 31738558 and 1 more]; RPL10 (BioGRID) [PMID 33961781]; RPRD1A (BioGRID) [PMID 24981860]; RPRD1B (BioGRID) [PMID 24981860, 33961781]; RPRD2 (BioGRID) [PMID 24981860]; RPS3A (BioGRID) [PMID 22939629]; RUVBL1 (IntAct/BioGRID) [PMID 28514442, 33961781, 35271311]; RUVBL2 (BioGRID) [PMID 17643375, 33961781, 35271311]; SCP2 (BioGRID) [PMID 26186194, 33961781]; SKAP1 (BioGRID) [PMID 26186194, 33961781]; SMS (IntAct/BioGRID) [PMID 26496610]; SUGT1 (HPRD) [PMID 14676191]; TRIM52 (BioGRID) [PMID 33961781]; TSC1 (HPRD) [PMID 14676191]; TUBA1A (BioGRID) [PMID 34079125]; TUBA4A (BioGRID) [PMID 34079125]; URI1 (BioGRID) [PMID 23667685, 24981860, 26344197, 27780869, 31738558].
PDRG1 interacts with UXT (IntAct/BioGRID) [PMID 24981860, 28514442, 31738558, 33961781]; VBP1 (IntAct/BioGRID) [PMID 26496610, 28514442, 33961781]; WDR86 (BioGRID) [PMID 33961781]; WWP2 (BioGRID) [PMID 31048545].
PDRG1 is in a complex with CDC37 (CORUM) [PMID 14743216]; HSP90AA1 (CORUM) [PMID 14743216]; HSP90AB1 (CORUM) [PMID 14743216]; HSPA4 (CORUM) [PMID 14743216]; MAP2K5 (CORUM) [PMID 14743216]; MAP3K3 (CORUM) [PMID 14743216]; MARK2 (CORUM) [PMID 14743216]; PFDN2 (IntAct/CORUM) [PMID 14681455, 14743216, 31738558]; PFDN6 (IntAct) [PMID 14681455, 31738558]; TRAF7 (CORUM) [PMID 14743216]; URI1 (IntAct) [PMID 14681455, 31738558]; UXT (IntAct) [PMID 14681455, 31738558]; YWHAB (CORUM) [PMID 14743216]; YWHAE (CORUM) [PMID 14743216]; YWHAG (CORUM) [PMID 14743216]; YWHAH (CORUM) [PMID 14743216]; YWHAQ (CORUM) [PMID 14743216]; YWHAZ (CORUM) [PMID 14743216].